Primary cerebral lymphoma
Homo sapiens, DisGeNET, all sources

UMLS: C0240803
Class: Neoplastic Process

Score below 0.1, mostly text-mined (13):
- CDKN2A (cyclin dependent kinase inhibitor 2A)
- SMUG1 (single-strand-selective monofunctional uracil-DNA glycosylase 1)
- H3P10 (H3 histone pseudogene 10)
- BCL2 (BCL2 apoptosis regulator)
- PLK3 (polo like kinase 3)
- S100A9 (S100 calcium binding protein A9)
- CNKSR1 (connector enhancer of kinase suppressor of Ras 1)
- CDK2AP2 (cyclin dependent kinase 2 associated protein 2)
- SUB1 (SUB1 regulator of transcription)
- RPP14 (ribonuclease P/MRP subunit p14)
- LAMTOR2 (late endosomal/lysosomal adaptor, MAPK and MTOR activator 2)
- SF3B6 (splicing factor 3b subunit 6)
- H3P8 (H3 histone pseudogene 8)
